Organism: Homo sapiens
Source: miEAA, miRTarBase mature

microRNAs (22):
- hsa-miR-3609
- hsa-miR-106a-5p
- hsa-miR-20a-5p
- hsa-miR-5590-3p
- hsa-miR-548aw
- hsa-miR-17-5p
- hsa-miR-20b-5p
- hsa-miR-548x-5p
- hsa-miR-548aj-5p
- hsa-miR-4796-3p
- hsa-miR-7114-3p
- hsa-miR-142-5p
- hsa-miR-548ah-5p
- hsa-miR-93-5p
- hsa-miR-526b-3p
- hsa-miR-1468-3p
- hsa-miR-7973
- hsa-miR-519d-3p
- hsa-miR-106b-5p
- hsa-miR-548f-5p
- hsa-miR-1180-5p
- hsa-miR-548g-5p

microRNA set: ZNF93
